Organism: Xenopus tropicalis
Source: Gene Ontology annotations
Aspect: biological process
Evidence codes: ISS sequence or structural similarity

Genes annotated directly (1):
- pafah1b1 (platelet activating factor acetylhydrolase 1b regulatory subunit 1): acts upstream of or within, ISS

GO term: reelin-mediated signaling pathway
The series of molecular signals initiated by the binding of reelin (a secreted glycoprotein) to a receptor on the surface of a target cell, and ending with the regulation of a downstream cellular process, e.g. transcription.
Identifier: GO:0038026
Synonyms: reeler-mediated signaling pathway; reelin-mediated signal transduction pathway; reelin-mediated signalling pathway
Parent terms: is a cell surface receptor signaling pathway
